# PMC8044791-Table 6.xls-Figure 4B Node-7 Up-Regulated miRNAs And 355 Down-Regulated mRNA Node

Organism: Homo sapiens
Source: Enrichr library Rummagene signatures
Set type: gene sets mined from supplementary tables of open-access papers
Resource: https://rummagene.com/

Labelled up (348):
ETS1, RFXAP, BAALC, APBB2, ERBB4, AKAP9, CHD6, MTERF4, NUCKS1, RAPH1, CHD9, RIC3, TMEM243, UGT8, XYLT1, CDC7, REST, APLF, DCLRE1C, RBMS3, USP14, PDE7B, AHI1, CTSV, TTC39C,
SLC9A6, PPFIBP1, SLC10A4, FASTKD2, PTCH1, PYHIN1, MMACHC, GPRASP1, NKTR, CCDC88C, TMEM41A, ATM, LRP6, SS18L1, MEF2C, SCAI, MNDA, ZNF208, CARF, TCEANC, GPAM, NIPA1, DNAJC21, SPOP, TMTC3,
HDHD2, SMC2, IRF4, RBM15B, ST8SIA1, CCDC171, ZNF99, CD200R1L, CEP78, EIF1AY, RIC8B, DACT1, KLHL20, LPIN1, BCKDHB, GTF2I, RUFY3, CCDC191, GEN1, ERCC6L2, MDC1, SLC9B2, TACC1, CBLL1, GTF2H3,
ZNF729, BMI1, DLAT, PROCR, MROH8, CUX2, EEA1, CYP2C19, HOPX, DCAF13, ST3GAL5, CAMSAP1, ZNF22, NHLRC2, MTR, CYP2U1, PSIP1, FGD6, PCSK5, ST13P5, MASTL, ANKRD26, BCL11A, RWDD2A, HNRNPDL,
CBLL2, LRRC58, FBXO21, PITPNC1, ZNF124, DDX31, ZNF518B, ARID5B, PPM1K, MON2, DET1, CYP2C18, ZBTB10, CTSL, RNASEH1, TAF5, MAGT1, EPHA4, PPP2R5C, CCDC43, USP44, MYO6, ZNF670, CD200R1, SLC38A1,
ADAM28, KLF12, AK9, BIRC8, CROT, SLC4A7, DCUN1D4, RABEP1, EIF2S1, ZBTB6, SRP72, SGK2, LZTFL1, CNOT6L, SETBP1, SEC63, HSF2, TRPM7, COBLL1, BMS1, LEF1, LSM11, HNRNPA3, LARP4, RPL27A,
UFL1, PARP11, CCDC81, FIGNL1, ZNF136, MNAT1, PATJ, ITK, CCL28, MPPED2, ATAD2, PHF14, PID1, EXOC5, COMMD3-BMI1, NAA15, SLC9B1, PRKDC, MBNL2, MLLT10, DDHD1, ARMC1, BCL11B, SLC5A3, SPTSSB,
SMAD5, DNAJC27, BACH2, ANKH, DENND5B, SKAP1, WRN, WEE1, MLLT11, PLEKHA5, MTRF1, MMS22L, OTUD3, CASD1, DZIP3, MAGI3, BLOC1S5, VTA1, CAMK2D, BOD1L2, BOD1, SATB1, JAKMIP2, SFMBT2, DENND11,
EXTL2, USP37, DNAJC16, FYN, RBMX, SRSF1, SYNJ2, U2SURP, SLC4A3, COL19A1, NUFIP1, HEY2, KRIT1, FBXO8, MAP4K3, SIKE1, MALT1, CYP4V2, CEP290, XKRX, SAXO6, TRAM1, RFK, PMS1, ERC1,
CHORDC1, PHTF2, TSC1, PPARA, RPA1, ST13, CCDC25, SCAMP1, TTC9, SETMAR, VPS50, TMPRSS15, MRTFB, AGAP1, KLF8, HLTF, PPM1A, IKZF2, BICD1, PTPRM, EIF1AX, TMEM237, CD96, HOXB3, TRMT10B,
CCNG1, CCDC186, KCNH8, POU4F1, MAP7, SON, PM20D2, ZNF287, EFHC1, FER, SYNE2, PPP1R16B, ARPP21, ZNF91, XIAP, TMEM182, DYRK2, PLS3, NFATC2, RAD54B, CFAP44, DIPK1A, ZNF507, MGA, AAK1,
BDH2, TP63, RORA, NPAT, P3H2, MTF2, BCLAF1, ARHGAP35, CFL2, MOCS2, AASS, SLC4A4, RASGRP3, PHLPP2, PARM1, RPS6KA5, CAAP1, PRR14L, LRRN3, TGFBR3, KLF9, KIF16B, KAT6B, DNAL1, ORC5,
LIMD1, GSTCD, TCF4, CLEC2D, TUBGCP4, MACC1, ZNF420, CABYR, SUN1, SHMT1, LMO7, MAP9, EPB41L5, SPRY1, NR1D2, FAM81A, GNPTAB, ACKR3, LANCL1, FOXO1, RASGRP1, PTPN4, TSGA10, SYNCRIP, CD3G,
CYP2C9, ADNP, ZNF831, MUC15, GFPT2, AFAP1L1, BDP1, KLHL32, ZNF235, ZNF107, MBNL1, ST13P4, PFKFB1, ZNF451, TRIM59, KLHDC1, ARHGEF3, RASGRF2, UBA6, EBF1, SLC10A7, RBM25, MACROD2

Study: PMC8044791
